Organism: Homo sapiens
Source: CellMarker 2.0
Tissue: Undefined
Condition: B-cell malignancies

Marker genes (2):
- CD3: experiment (PMID 34581788)
- CD45RA: experiment (PMID 34581788)

Cell type: Effector T(Teff) cell, Undefined, B-cell malignancies
Cell Ontology: CL:0000911
Papers: Epigenetic Profiling and Response to CD19 Chimeric Antigen Receptor T-Cell Therapy in B-Cell Malignancies. Journal of the National Cancer Institute 2021 (PMID 34581788)
